ABHD17A
Homo sapiens, Harmonizome dataset Pathway Commons Protein-Protein Interactions

abhydrolase domain containing 17A.  (NCBI Entrez Gene Database, 81926)

Link: http://www.ncbi.nlm.nih.gov/gene/81926
Set type: interacting protein
Association: protein-protein associations from low-throughput or high-throughput protein-protein interaction data
Measurement: association by data aggregation

Genes (13):
BIRC2, EHMT2, GOLGA2, GPC4, HOXA1, KRTAP5-9, MDFI, PNMA1, RGS20, TNIP1, TRAF1, TRIM27, UBC
